Disease: spermatogenic failure 86
Species: Homo sapiens
Database: Alliance of Genome Resources disease annotations
Description: A spermatogenic failure characterized by acrosomal defects of the spermatozoa, resulting in oocyte activation deficiency and fertilization failure, that has material basis in homozygous or compound heterozygous mutation in the ACTL7A gene on chromosome 9q31.3.
Identifier: DOID:0070585
Synonyms: SPGF86
Parent terms: is a autosomal recessive disease; is a spermatogenic failure
Evidence codes: IAGP association of genotype and phenotype

Associated genes (1):
- ACTL7A (actin like 7A): implicated, IAGP
